Phenotype: increased cellular cis-aconitate level
Species: Schizosaccharomyces pombe
Database: PomBase single-locus phenotype annotations
Description: A cell phenotype observed in the vegetative growth phase of the life cycle in which the amount of cis-aconitate measured in a cell is higher than normal.
Identifier: FYPO:0006138
Synonyms: increased cellular cis-aconitate level during vegetative growth; increased cellular cis-aconitate(3-) anion level
Parent terms: is a increased level of substance in cell during vegetative growth

Genes whose perturbation gives this phenotype (1):
- loz1 (zf-C2H2 type transcription factor): loz1delta (deletion, Other) PMID:28667014
